Set: HSPA6
Species: Homo sapiens
Database: Harmonizome dataset Pathway Commons Protein-Protein Interactions
Description: heat shock 70kDa protein 6 (HSP70B').  (NCBI Entrez Gene Database, 3310)
Link: http://www.ncbi.nlm.nih.gov/gene/3310
Set type: interacting protein
Association: protein-protein associations from low-throughput or high-throughput protein-protein interaction data
Measurement: association by data aggregation

Genes (1829):
AAK1, AAMP, ABCF1, ABCF3, ABHD12, ACACA, ACAD11, ACADM, ACADS, ACAT1, ACOT8, ACOX1, ACTA1, ACTA2, ACTB, ACTBL2, ACTC1, ACTG1, ACTL6A, ACTN1, ACTN3, ACTN4, ACTR1A, ACTR2, ACTR3,
ADCK5, ADGRF5, ADNP, AFDN, AFG2A, AFG3L2, AGL, AGO1, AGO2, AGO3, AGPAT5, AHCTF1, AHCY, AHNAK, AHSA1, AIFM1, AKAP1, AKAP11, AKAP5, AKAP7, AKAP8, AKAP9, ALB, ALDH1B1, ALDH2,
ALDH3A2, ALDH9A1, ALDOA, ALDOC, ALG1, ALPI, ALYREF, AMOT, AMOTL1, AMPD1, ANAPC1, ANAPC2, ANAPC5, ANAPC7, ANGPT2, ANK2, ANKAR, ANKFY1, ANLN, ANP32A, ANP32B, ANXA1, ANXA11, ANXA2, ANXA4,
ANXA7, AP1B1, AP2A1, AP2A2, AP2B1, AP2M1, AP3B2, APOBEC3B, ARCN1, ARF1, ARFIP1, ARG1, ARGLU1, ARHGAP17, ARHGAP21, ARHGEF1, ARHGEF11, ARHGEF12, ARHGEF2, ARHGEF6, ARID1A, ARL8A, ARNT, ARPC2, ARRB1,
ARRB2, ASB2, ASPH, ATAD3A, ATG16L1, ATG2A, ATG3, ATG4A, ATG4B, ATG7, ATP1A1, ATP1A2, ATP1B3, ATP2A2, ATP5F1A, ATP5F1B, ATP5F1C, ATP5F1D, ATP5MF, ATP5MG, ATP5MK, ATP5PB, ATP5PD, ATP5PF, ATP5PO,
ATP6V1G2, ATXN10, ATXN2L, AUP1, AURKB, AZGP1, BAG2, BAG3, BAG4, BASP1, BAX, BAZ1A, BCAP31, BCAS2, BCKDHA, BCL2L2-PABPN1, BCLAF1, BEND5, BICD1, BID, BOLA2, BPNT1, BRD2, BRD4, BRD7,
BRD8, BRIX1, BSG, BSN, BTAF1, BUB1, BUB1B, BUB3, BYSL, BZW1, C18orf32, C1QBP, C3, C8orf33, CAB39, CAD, CALB1, CALCOCO2, CALM1, CALML5, CALR, CALU, CAMK2D, CANX, CAPG,
CAPN1, CAPZA1, CAPZB, CARD10, CARM1, CASC3, CAT, CBL, CBR3, CBS, CBX1, CBX5, CCAR1, CCDC106, CCDC124, CCDC47, CCDC85C, CCDC9, CCNB1, CCT2, CCT3, CCT4, CCT5, CCT6A, CCT7,
CCT8, CDC16, CDC20, CDC23, CDC27, CDC5L, CDC73, CDIPT, CDK13, CDK3, CDK4, CDK5RAP2, CDK7, CDK9, CDKN2AIP, CDSN, CEBPZ, CENPF, CEP290, CEPT1, CFL1, CFTR, CGN, CHAF1B, CHCHD2,
CHCHD3, CHCHD6, CHD1L, CHD4, CHD8, CHEK1, CHERP, CHM, CHP1, CHTOP, CHUK, CIRBP, CISH, CIZ1, CKAP4, CKAP5, CKB, CKM, CKMT1A, CLASP1, CLASP2, CLCF1, CLGN, CLIC1, CLINT1,
CLPB, CLPP, CLPX, CLTA, CLTB, CLTC, CLTCL1, CMAS, CMBL, CNN1, CNN3, CNOT1, CNOT10, CNOT12, CNOT3, CNTNAP2, COA6, COLGALT1, COP1, COPA, COPB1, COPB2, COPG1, COPG2, COPS5,
CORO1C, COX17, COX4I1, COX5A, COX6C, COXFA4, CPAP, CPLX1, CPNE1, CPOX, CPSF1, CPSF2, CPSF3, CPSF6, CPSF7, CPT1A, CPT2, CRISPLD2, CRK, CRKL, CSE1L, CSN2, CSNK1A1L, CSNK2A1, CSNK2A2,
CSNK2B, CSTA, CSTB, CSTF3, CTNNA1, CTNNB1, CTNND1, CTPS1, CTSA, CTSD, CTTN, CUL1, CUL3, CUL5, CUL9, CWC15, CWC27, CYB5B, CYB5R3, CYP2C8, CYP4F12, CYP4Z2P, DAD1, DAP3, DARS1,
DAZAP1, DCAF1, DCD, DCTN2, DDA1, DDAH1, DDB1, DDOST, DDX1, DDX17, DDX19A, DDX19B, DDX20, DDX21, DDX24, DDX27, DDX39A, DDX39B, DDX3X, DDX41, DDX42, DDX47, DDX5, DDX50, DDX6,
DEK, DENND3, DEPDC7, DGAT2L7P, DGKE, DGKZ, DHCR7, DHRS7, DHRS7B, DHX15, DHX30, DHX33, DHX36, DHX57, DHX8, DHX9, DIAPH1, DIDO1, DKC1, DLAT, DLD, DLGAP4, DLST, DMAP1, DNAAF4,
DNAJA1, DNAJA2, DNAJA4, DNAJB1, DNAJB11, DNAJB4, DNAJB6, DNAJC10, DNAJC11, DNAJC3, DNAJC7, DNM1, DNM1L, DNM2, DNTTIP1, DOCK5, DOCK7, DOCK8, DOK1, DOK7, DPF2, DPM1, DPYSL2, DRC4, DRG1,
DSC2, DSG1, DSG4, DSP, DTD1, DTYMK, DUT, DYNC1H1, DYNC1LI1, DYNC1LI2, DYNLL1, DYRK2, E2F3, EBNA1BP2, ECH1, ECPAS, ECT2, EDC4, EDEM3, EEF1A1, EEF1A2, EEF1B2, EEF1D, EEF1G, EEF2,
EFEMP1, EFTUD2, EHD1, EHD4, EHMT1, EIF2AK2, EIF2AK4, EIF2B4, EIF2D, EIF2S1, EIF2S3, EIF3A, EIF3B, EIF3CL, EIF3E, EIF3F, EIF3G, EIF3H, EIF3I, EIF3M, EIF4A1, EIF4A2, EIF4A3, EIF4B, EIF4E,
EIF4EBP1, EIF4EBP3, EIF4ENIF1, EIF4G1, EIF4G2, EIF4G3, EIF5A, EIF5A2, EIF5B, EIF6, ELAVL1, ELF2, ELOB, ELOC, ELP1, EMD, ENAH, ENO1, ENO2, ENO3, ENOX2, EPB41L2, EPB41L3, EPB41L5, EPDR1,
EPHX1, EPPK1, EPRS1, EPS8L2, ERAL1, ERC2, ERCC1, ERCC6L, ERH, ERLIN2, ERP44, ESR1, ESR2, ESYT2, ETF1, ETV6, EVL, EWSR1, EXOC1, EXOC2, EXOC4, EXOC5, EXOC7, EXOSC1, EXOSC10,
EXOSC2, EXOSC3, EXOSC4, EXOSC9, EZR, F7, F8, FAF1, FAM120A, FAM133B, FAM151B, FAM162A, FAM186B, FAM91A1, FANCD2, FANCI, FAR1, FASN, FAU, FBL, FBXO2, FBXW11, FEN1, FERMT1, FH,
FHOD1, FIP1L1, FKBP8, FLCN, FLG, FLG2, FLNA, FLNB, FLNC, FLOT1, FMR1, FNIP1, FNTA, FOXK1, FOXK2, FSCN1, FTO, FTSJ3, FUS, FYCO1, G3BP1, G3BP2, GABARAP, GABARAPL1, GABARAPL2,
GAPDH, GAR1, GARS1, GART, GATAD2A, GCDH, GCN1, GDI1, GDI2, GEMIN2, GEMIN4, GEMIN5, GEMIN6, GFAP, GGH, GID8, GIGYF1, GLA, GLO1, GM2A, GMDS, GMPPA, GMPS, GNAI1, GNAS,
GNB3, GNL2, GNL3, GOLGA3, GOLGA4, GOLGB1, GPAM, GPC4, GPC6, GPD2, GPI, GPR37, GPS2, GRB10, GRB2, GRSF1, GRWD1, GSDME, GSN, GSPT1, GSTM1, GSTP1, GTF2I, GTF3C1, GTF3C2,
GTF3C3, GTF3C4, GTF3C5, GTPBP1, GTPBP2, GTPBP4, GUCY2F, GUK1, GULP1, GYG1, GYS1, H1-0, H1-1, H1-10, H1-2, H1-3, H2AC12, H2AC13, H2AC14, H2AC19, H2AC20, H2AC21, H2AC25, H2AC4, H2AC6,
H2AC7, H2AJ, H2AX, H2AZ2, H2BC13, H2BC15, H2BC21, H2BC7, H3-3A, H3C2, H4C6, HACD3, HADH, HADHA, HADHB, HAT1, HAUS7, HBA2, HBS1L, HCFC1, HCFC2, HDAC1, HDAC2, HDAC6, HDLBP,
HEATR4, HELLS, HERC2, HIC2, HIP1R, HIRA, HIRIP3, HLA-A, HLA-B, HLTF, HM13, HNRNPA0, HNRNPA1, HNRNPA2B1, HNRNPA3, HNRNPAB, HNRNPC, HNRNPCL1, HNRNPD, HNRNPDL, HNRNPF, HNRNPH1, HNRNPH2, HNRNPH3, HNRNPK,
HNRNPL, HNRNPM, HNRNPR, HNRNPU, HNRNPUL1, HNRNPUL2, HP1BP3, HPRT1, HR, HRNR, HSD17B10, HSD17B12, HSD17B4, HSDL2, HSP90AA1, HSP90AA2P, HSP90AB1, HSP90AB2P, HSP90B1, HSPA12A, HSPA13, HSPA1B, HSPA1L, HSPA2, HSPA4,
HSPA4L, HSPA5, HSPA7, HSPA8, HSPA9, HSPB1, HSPBP1, HSPD1, HSPE1, HSPH1, HTATSF1, HUWE1, HYOU1, IARS1, IFT54, IGF2BP1, IGF2BP2, IGF2BP3, IGHG1, IGHG2, IGHM, IGKV1-5, IKBKG, ILF2, ILF3,
IMMT, IMPA1, IMPDH2, INPPL1, INSIG2, INTS1, INTS3, INTS5, INTS6, INTS8, IPO5, IPO7, IPO9, IQCB1, IQGAP1, IQGAP2, IQGAP3, IQSEC1, IRAK1, IRGQ, IRS4, ITCH, ITGA11, ITGA4, ITGB1,
ITGB2, ITPK1, JUP, KANSL1, KARS1, KAT2A, KATNAL2, KBTBD6, KCNH2, KDM1A, KEAP1, KHDRBS1, KHSRP, KIF11, KIF21A, KIF2C, KIF4A, KLHL12, KNL1, KPNA2, KPNB1, KRI1, KRT1, KRT10, KRT13,
KRT14, KRT16, KRT17, KRT2, KRT24, KRT27, KRT3, KRT31, KRT33B, KRT35, KRT4, KRT5, KRT6A, KRT6B, KRT6C, KRT71, KRT75, KRT76, KRT77, KRT78, KRT80, KRT82, KRT85, KRT9, KRTCAP2,
KYAT3, L3MBTL3, LAD1, LAMP1, LANCL1, LARP1, LAS1L, LBR, LDHA, LDHAL6A, LDHB, LDLR, LENG9, LEO1, LETM1, LETM2, LGALS3BP, LGALS7B, LGMN, LIMS1, LIN7A, LLGL1, LMAN1, LMAN2, LMNA,
LMO7, LONP1, LOX, LPCAT2, LRP11, LRPPRC, LRRC1, LRRC15, LRRC40, LRRC47, LRRC59, LRWD1, LSM12, LSM2, LTN1, LTV1, LUC7L2, LYAR, LYPLAL1, M6PR, MACF1, MACROH2A1, MAD1L1, MAD2L1, MAG,
MAGEE2, MAGT1, MAIP1, MAMDC2, MAP1A, MAP1B, MAP1LC3A, MAP1LC3B, MAP1S, MAP2K4, MAP2K7, MAP3K1, MAP3K14, MAP3K3, MAP3K7, MAP4, MAP7, MAP7D1, MAPK1, MAPRE1, MAPRE2, MARK2, MARS1, MAT2A, MATR3,
MCCC2, MCM3, MCM5, MCRIP2, MDH1, MDH2, MDN1, MED1, MED12, MED12L, MED13, MED14, MED16, MED17, MED23, MED24, MED27, MED4, MELK, MEPCE, MIDEAS, MIF, MLF2, MLLT11, MMP2,
MMS19, MOB1A, MOGS, MOV10, MPP2, MRE11, MRPL12, MRPL16, MRPL17, MRPL44, MRPL45, MRPS11, MRPS14, MRPS15, MRPS2, MRPS21, MRPS22, MRPS23, MRPS27, MRPS28, MRPS31, MRPS35, MRPS5, MRPS9, MSH2,
MSH6, MSR1, MTA2, MTA3, MTAP, MTHFD1, MTHFD1L, MTPN, MTREX, MVP, MYBBP1A, MYCBP2, MYH10, MYH9, MYL12A, MYL6, MYLK2, MYO15B, MYO1B, MYO1C, MYO3B, MYO6, MYOCD, NACA, NACC1,
NAP1L1, NAP1L4, NASP, NAT10, NBN, NBPF8, NBR1, NCAPD2, NCAPG, NCAPH, NCBP1, NCBP2, NCKIPSD, NCOA3, NCOA5, NCOA7, NCOR1, NDC80, NDUFA13, NDUFA5, NDUFA8, NDUFAF3, NDUFAF4, NDUFS1, NDUFS3,
NDUFS7, NEDD4, NEDD8, NEFM, NEK1, NEK9, NELFB, NF1, NFKB1, NFKB2, NIBAN2, NIF3L1, NIP7, NIPBL, NIPSNAP1, NIPSNAP2, NKRF, NME1, NOC2L, NOC3L, NOLC1, NOM1, NOMO3, NONO, NOP10,
NOP2, NOP56, NOS2, NOTCH3, NPLOC4, NPM1, NQO2, NRG1, NRIP1, NSF, NSMAF, NSUN2, NSUN5, NUCLEOLIN, NUDC, NUDT1, NUDT16L1, NUDT21, NUDT3, NUF2, NUMA1, NUP107, NUP155, NUP188, NUP205,
NUP210, NUP214, NUP88, NUP93, NUP98, NXF1, OAT, OBSL1, ORC2, ORC3, OSBPL8, OXCT1, OXSR1, P4HB, PABPC1, PABPC1L, PABPC3, PABPC4, PABPC5, PABPN1, PACS1, PAFAH1B1, PAICS, PAIP2, PAK4,
PAK5, PALM2AKAP2, PARD3, PARN, PARP1, PARVA, PARVB, PBRM1, PCBD1, PCBP1, PCBP2, PCLO, PCMT1, PCNA, PCNT, PCP4, PCP4L1, PCYOX1, PDCD6, PDCD6IP, PDE4D, PDE4DIP, PDHB, PDIA3, PDIA5,
PDIA6, PDLIM7, PDXK, PEA15, PEBP1, PEF1, PELO, PELP1, PES1, PFDN2, PFKM, PFKP, PFN1, PFN2, PGAM1, PGAM2, PGAP1, PGD, PGGT1B, PGK1, PGRMC1, PGRMC2, PHB1, PHB2, PHF14,
PHGDH, PHKA2, PICALM, PIK3C2A, PIK3R2, PIK3R4, PIP, PKM, PKN2, PKP1, PKP3, PLEC, PLK1, PLOD1, PLOD3, PLRG1, PLS3, PMM1, PNKD, PNN, POF1B, POFUT2, POLD1, POLDIP2, POLG,
POLR1A, POLR1C, POLR2A, POLR2C, POLR2E, POLR2H, POLR3D, POLR3E, PPA1, PPFIA1, PPIA, PPM1A, PPM1B, PPM1D, PPP1CA, PPP1CB, PPP1CC, PPP1R12A, PPP2CA, PPP2CB, PPP2R1A, PPP2R1B, PPP2R2B, PPP2R5C, PPP3CB,
PPP3R1, PPP6C, PRCC, PRDX1, PRDX2, PRDX3, PRDX4, PRDX6, PREPL, PRH2, PRKAA1, PRKAG1, PRKAR1A, PRKAR1B, PRKAR2A, PRKAR2B, PRKCI, PRKCZ, PRKDC, PRKG1, PRKN, PRKRA, PRMT1, PRMT5, PROSER2,
PRP4K, PRPF19, PRPF3, PRPF31, PRPF38B, PRPF39, PRPF6, PRPF8, PRPH, PRRC2C, PSMA1, PSMA2, PSMA3, PSMA4, PSMA5, PSMA6, PSMA7, PSMB1, PSMB2, PSMB3, PSMB5, PSMB6, PSMB7, PSMC1, PSMC2,
PSMC3, PSMC4, PSMC5, PSMC6, PSMD1, PSMD11, PSMD12, PSMD13, PSMD2, PSMD3, PSMD6, PSME3, PSPC1, PSTPIP2, PTBP1, PTBP2, PTBP3, PTCD3, PTPN11, PTRH2, PUF60, PUM1, PURA, PWP1, PYCR2,
PYGL, QDPR, QPCT, RAB10, RAB11A, RAB11FIP5, RAB13, RAB14, RAB15, RAB1A, RAB1B, RAB21, RAB33B, RAB35, RAB39A, RAB3C, RAB3GAP2, RAB5C, RAB6A, RAB7A, RACGAP1, RACK1, RAD18, RAD23A, RAD50,
RAE1, RALY, RAN, RANBP1, RANBP2, RANBP6, RANBP9, RANGAP1, RASSF1, RASSF5, RAVER1, RB1, RBBP4, RBBP5, RBBP6, RBBP7, RBM10, RBM12B, RBM14, RBM15, RBM15B, RBM17, RBM22, RBM25, RBM28,
RBM3, RBM34, RBM39, RBM4, RBM43, RBM45, RBM47, RBM4B, RBM7, RBMX, RBMXL2, RBSN, RCBTB1, RCC1, RCC2, RCN2, RCOR1, RDX, REL, RELB, RFC1, RFC2, RFC3, RFC4, RFC5,
RFT1, RFX1, RFX5, RHOT1, RHOT2, RIF1, RIPK2, RMDN3, RNF126, RNF130, RNF17, RNF32-DT, RNH1, RNMT, RNPS1, RO60, ROCK2, RPA1, RPAP3, RPF2, RPL10, RPL10A, RPL10L, RPL11, RPL12,
RPL13, RPL13A, RPL13AP3, RPL14, RPL15, RPL17, RPL18, RPL18A, RPL19, RPL21, RPL22, RPL23, RPL23A, RPL24, RPL26, RPL26L1, RPL27, RPL27A, RPL28, RPL29, RPL3, RPL30, RPL31, RPL32, RPL34,
RPL35, RPL35A, RPL36, RPL36AL, RPL37A, RPL38, RPL3L, RPL4, RPL5, RPL6, RPL7, RPL7A, RPL7L1, RPL8, RPLP0, RPLP1, RPLP2, RPN1, RPN2, RPS10, RPS11, RPS12, RPS13, RPS14, RPS15A,
RPS16, RPS17, RPS18, RPS19, RPS2, RPS20, RPS23, RPS24, RPS25, RPS26, RPS27, RPS27L, RPS28, RPS3, RPS3A, RPS4X, RPS4Y1, RPS5, RPS6, RPS6KA4, RPS6KB2, RPS7, RPS8, RPS9, RPSA,
RPTN, RRBP1, RRP1, RRP12, RRS1, RSL1D1, RTCB, RTRAF, RUVBL1, RUVBL2, RXRB, S100A11, S100A16, S100A8, S100A9, SACM1L, SAFB, SAFB2, SAG, SAMHD1, SART1, SART3, SCAF8, SCAMP3, SCD,
SCFD1, SCN1A, SCO2, SCRIB, SCYL2, SDF2, SDF2L1, SDF4, SDHA, SDHB, SEC16A, SEC22B, SEC23A, SEC23B, SEC24A, SEC24B, SEC24C, SEC61A1, SEC61B, SEH1L, SENP3, SEPTIN9, SERBP1, SERPINB13, SERPINB2,
SERPINB3, SERPINB4, SERPINH1, SET, SETX, SF3A1, SF3A2, SF3A3, SF3B1, SF3B2, SF3B3, SF3B4, SFI1, SFMBT1, SFN, SFPQ, SFXN1, SGPL1, SH3BGRL2, SHC1, SHMT1, SHOC2, SHROOM3, SIN3A, SIPA1L2,
SKIC3, SKIC8, SKP1, SLC16A1, SLC16A3, SLC1A5, SLC25A1, SLC25A10, SLC25A11, SLC25A12, SLC25A13, SLC25A18, SLC25A3, SLC25A4, SLC25A5, SLC25A6, SLC27A4, SLC2A1, SLC37A4, SLC3A2, SLC5A3, SLC7A6, SLK, SMAD6, SMARCA1,
SMARCA4, SMARCA5, SMARCAD1, SMARCB1, SMARCC1, SMARCC2, SMARCD1, SMARCE1, SMC1A, SMC2, SMC3, SMC4, SMCHD1, SMN2, SMPD4, SMTN, SMURF2, SNAPC4, SNCA, SND1, SNRNP200, SNRNP27, SNRNP40, SNRNP70, SNRPA,
SNRPA1, SNRPB, SNRPC, SNRPD1, SNRPD2, SNRPD3, SNRPE, SNRPF, SNRPG, SNW1, SNX12, SNX2, SP1, SPATA24, SPEN, SPIN1, SPIN3, SPRR1B, SPTAN1, SPTBN1, SPTLC1, SQOR, SQSTM1, SREK1, SRP14,
SRP54, SRP68, SRP72, SRP9, SRPK2, SRPRB, SRPX, SRRM1, SRRM2, SRRT, SRSF1, SRSF10, SRSF11, SRSF2, SRSF3, SRSF4, SRSF5, SRSF7, SRSF9, SSB, SSBP1, SSR1, SSR3, SSR4, SSUH2,
ST13, STAB1, STAG2, STAT1, STAT2, STAT3, STBD1, STIP1, STK24, STK3, STK38, STK4, STOML2, STRAP, STRBP, STT3A, STUB1, STXBP1, SUGT1, SUMF2, SUMO1, SUN2, SUPT16H, SUPT4H1, SV2A,
SVOPL, SYMPK, SYN2, SYNCRIP, SYNGAP1, SYNGR1, SYNJ2BP, TAB1, TAB2, TAF15, TAF5L, TAGLN2, TANC2, TARDBP, TARS2, TBC1D15, TBC1D2B, TBL1XR1, TCEAL1, TCERG1, TCF7L2, TCOF1, TCP1, TECR, TEFM,
TENM3, TERF1, TEX10, TF, TFG, TFRC, TGM1, TGM3, THAP1, THBS1, THOC6, THRAP3, TIA1, TIAL1, TICAM2, TIMM10, TIMM23, TIMM50, TLN1, TLN2, TM9SF2, TMC1, TMED1, TMED10, TMED2,
TMED7, TMED9, TMEM109, TMEM160, TMEM205, TMEM33, TMEM43, TMOD1, TMOD3, TMPO, TMX1, TNFAIP2, TNFRSF1A, TNFRSF1B, TNPO1, TNPO2, TNPO3, TNRC6B, TNS2, TNXB, TOGARAM1, TOMM22, TOMM70, TOP1, TOR1A,
TOR1AIP2, TPI1, TPR, TPX2, TRA2A, TRAP1, TRIM11, TRIM21, TRIM23, TRIM24, TRIM28, TRIM41, TRIM45, TRIP13, TRMT1L, TRRAP, TRUB1, TSG101, TSLIG3A, TSR1, TSR2, TTBK2, TTC1, TTN, TUBA1A,
TUBA1B, TUBA1C, TUBA3C, TUBA4A, TUBA4B, TUBB, TUBB1, TUBB2A, TUBB2B, TUBB3, TUBB4A, TUBB4B, TUBB6, TUBB8, TUBG1, TUBGCP2, TUBGCP3, TUBGCP4, TUFM, TUT4, TWF1, TWF2, TXN, TXNDC5, U2AF1,
U2AF2, U2SURP, UBA5, UBA52, UBB, UBC, UBE2C, UBE2K, UBE2L3, UBE2M, UBE2N, UBE2O, UBE2S, UBE2V1, UBE3B, UBL4A, UBN1, UBR4, UBR5, UCHL1, UCHL5, UFL1, UMPS, UNC45A, UNC80,
UPF1, UPF2, UQCRC1, UQCRC2, USO1, USP10, USP11, USP24, USP34, USP39, USP7, USP9X, VAMP2, VAMP3, VAPA, VAT1, VCP, VDAC1, VDAC2, VIM, VPS33A, VPS33B, VPS35, VPS36, VPS51,
VSIG8, VTN, WBP2, WDFY3, WDR11, WDR18, WDR33, WDR45B, WDR48, WDR5, WDR6, WDR62, WDR77, WEE1, WRN, WRNIP1, WWP1, WWP2, XPNPEP3, XPO1, XPO5, XPOT, XRCC5, XRCC6, XRN2,
YAE1, YBEY, YBX1, YBX3, YEATS4, YLPM1, YTHDC2, YTHDF2, YWHAB, YWHAE, YWHAG, YWHAQ, YWHAZ, ZBED4, ZBTB7C, ZC3H11A, ZC3H4, ZC3HAV1L, ZC3HC1, ZCCHC8, ZMPSTE24, ZNF148, ZNF207, ZNF300, ZNF326,
ZNF510, ZNF638, ZNG1F, ZRANB2
